# lower leg

Organism: Mus musculus
Source: Alliance of Genome Resources curated wild-type expression
Aspect: anatomical structure
Further genes annotated only to more specific terms: 888

Genes expressed here (26):
- Adam12 (ADAM metallopeptidase domain 12): (TS24, RNA in situ) PMID:9622634
- Adam19 (ADAM metallopeptidase domain 19): (TS24, RNA in situ) PMID:9622634
- Ckm (creatine kinase, muscle): (TS21, RT-PCR) PMID:10669094; (TS27, RT-PCR) PMID:10669094; 2 more
- Col2a1 (collagen, type II, alpha 1): (TS20, RNA in situ) PMID:9232594
- Des (desmin): (TS21, RT-PCR) PMID:10669094; (TS23, RT-PCR) PMID:10669094; 2 more
- Gatm (glycine amidinotransferase (L-arginine:glycine amidinotransferase)): (TS23, RNA in situ) PMID:21267068
- Gdf10 (growth differentiation factor 10): (TS23, RNA in situ) PMID:21267068
- Glipr2 (GLI pathogenesis-related 2): (TS23, RNA in situ) PMID:21267068
- Gsc (goosecoid homeobox): (TS20, RNA in situ) PMID:8101169
- Hoxa11 (homeobox A11): (TS20, RNA in situ) PMID:24465181
- Hoxa13 (homeobox A13): (TS22, knock-in reporter) PMID:20034107
- Itgb6 (integrin beta 6): (TS23, RNA in situ) PMID:21267068
- Klf4 (Kruppel-like transcription factor 4 (gut)): (TS23, RNA in situ) PMID:21267068
- Ltbp3 (latent transforming growth factor beta binding protein 3): (TS24, RNA in situ) PMID:7730318
- Mmp17 (matrix metallopeptidase 17): (TS20, knock-in reporter) PMID:28926609; (TS22, knock-in reporter) PMID:28926609
- Msrb3 (methionine sulfoxide reductase B3): (TS23, RNA in situ) PMID:21267068
- Myf5 (myogenic factor 5): (TS23, RT-PCR) PMID:10669094; (TS21, RT-PCR) PMID:10669094; 2 more
- Myf6 (myogenic factor 6): (TS23, RT-PCR) PMID:10669094; (TS27, RT-PCR) PMID:10669094; 1 more
- Myod1 (myogenic differentiation 1): (TS21, RT-PCR) PMID:10669094; (TS23, RT-PCR) PMID:10669094; 2 more
- Myog (myogenin): (TS27, RT-PCR) PMID:10669094; (TS23, RT-PCR) PMID:10669094; 2 more
- Nbl1 (NBL1, DAN family BMP antagonist): (TS23, RNA in situ) PMID:21267068
- Nkx3-2 (NK3 homeobox 2): (TS20, RNA in situ) PMID:31169497
- Rab28 (RAB28, member RAS oncogene family): (TS20, RNA in situ) PMID:31169497
- Reep3 (receptor accessory protein 3): (TS23, RNA in situ) PMID:21267068
- Tnnc1 (troponin C, cardiac/slow skeletal): (TS23, RT-PCR) PMID:10669094; (TS25, RT-PCR) PMID:10669094; 2 more
- Tnnc2 (troponin C2, fast): (TS27, RT-PCR) PMID:10669094; (TS25, RT-PCR) PMID:10669094; 2 more

Identifier: EMAPA:17496
Parent terms: is a zeugopod; part of leg
Child terms with annotated genes: lower leg mesenchyme (230); lower leg skin (1); fibula (302); tibia (448); lower leg muscle (309); lower leg bone (455)
